NBPF1 (Homo sapiens): relations recorded in curated interaction databases

NBPF1 interacts with HNRNPL (BioGRID) [PMID 28611215]; KDM1A (IntAct) [PMID 32296183]; NBPF3 (IntAct/BioGRID) [PMID 26186194, 28514442, 33961781]; NEK4 (IntAct/BioGRID) [PMID 25798074]; RPL27A (BioGRID) [PMID 33961781]; TOP3B (BioGRID) [PMID 35748872]; TRIM25 (BioGRID) [PMID 29117863]; TSGA10IP (BioGRID) [PMID 33961781]; UBC (BioGRID) [PMID 23314748].